Organism: Mus musculus
Source: singleCellBase
Tissue: Skin

Markers, PMID 32187560 (1):
- Krt1 (keratin 1)

Cell type: Epidermal spinous cells, Skin
Papers: Defining Epidermal Basal Cell States during Skin Homeostasis and Wound Healing Using Single-Cell Transcriptomics
